16373702-Table1b
Homo sapiens, Harmonizome dataset GeneSigDB Published Gene Signatures

Study: PMID:16373702
Link: http://genesigdb.org/genesigdb/signaturedetail.jsp?signatureId=16373702-Table1b
Set type: PubMedID
Association: gene-PubMedID associations by PubMedID of publication reporting gene signature
Measurement: association by data aggregation

Genes (16):
- HLA-DQB1 (major histocompatibility complex, class II, DQ beta 1)
- FLI1 (Fli-1 proto-oncogene, ETS transcription factor)
- CCL5 (C-C motif chemokine ligand 5)
- UBD (ubiquitin like modifier D)
- CORO1A (coronin 1A)
- SH2D1A (SH2 domain containing 1A)
- MAP4K1 (mitogen-activated protein kinase kinase kinase kinase 1)
- NKG7 (natural killer cell granule protein 7)
- RAC2 (Rac family small GTPase 2)
- PPP1R16B (protein phosphatase 1 regulatory subunit 16B)
- CCL18 (C-C motif chemokine ligand 18)
- PSMB8 (proteasome 20S subunit beta 8)
- AIF1 (allograft inflammatory factor 1)
- CHI3L1 (chitinase 3 like 1)
- LYZ (lysozyme)
- CRIP1 (cysteine rich protein 1)
